thanatophoric dysplasia type 1
Homo sapiens, GenCC gene-disease validity submissions

Identifier: MONDO:0008546

Genes (1):
- FGFR3 (fibroblast growth factor receptor 3): strong (autosomal dominant, Ambry Genetics); strong (autosomal dominant, Genomics England PanelApp); supportive (autosomal dominant, Orphanet) PMID:20301540; definitive (autosomal dominant, G2P) PMID:7647778 PMID:7773297; 1 more
